Organism: Candida tropicalis MYA-3404
Source: Gene Ontology annotations
Aspect: cellular component
Evidence codes: IEA electronic annotation

Genes annotated directly (3):
- GCN5 (histone acetyltransferase): part of, IEA
- NGG1 (histone acetyltransferase): part of, IEA
- ADA2 (chromatin-binding transcription regulator): part of, IEA

GO term: ADA complex
A chromatin remodeling complex that regulates transcription via acetylation primarily of nucleosomal histones H3 and H2B. In budding yeast shares the histone acetylation (HAT) module of ADA2-GCN5-NGG1-SGF29 with the related SAGA complex.
Identifier: GO:0140671
Synonyms: ADA HAT complex; ADA histone acetyltransferase complex
Parent terms: is a SAGA-type complex
